Relations of Homo sapiens IZUMO1 in curated interaction databases, through Pathway Commons

IZUMO1 interacts with ACVR2B (IntAct/BioGRID) [PMID 28514442, 33961781]; ADCY3 (IntAct/BioGRID) [PMID 28514442, 33961781]; ANKRD13A (IntAct/BioGRID) [PMID 28514442, 33961781]; ANKRD13D (IntAct/BioGRID) [PMID 28514442, 33961781]; ASPHD2 (IntAct/BioGRID) [PMID 28514442]; ATP1A4 (BioGRID) [PMID 33961781]; CDC16 (IntAct/BioGRID) [PMID 28514442, 33961781]; CDC26 (IntAct/BioGRID) [PMID 28514442]; CNOT1 (IntAct/BioGRID) [PMID 28514442]; CNOT11 (IntAct/BioGRID) [PMID 28514442, 33961781]; CNOT6 (IntAct/BioGRID) [PMID 28514442, 33961781]; CNOT9 (IntAct/BioGRID) [PMID 28514442, 33961781]; CRACR2A (IntAct/BioGRID) [PMID 28514442, 33961781]; DDR1 (BioGRID) [PMID 33961781]; FGFR1 (BioGRID) [PMID 33961781]; GHITM (IntAct/BioGRID) [PMID 28514442, 33961781]; IZUMO1R (IntAct/DIP) [PMID 27309808, 27309818]; LPGAT1 (IntAct/BioGRID) [PMID 28514442, 33961781]; LRATD2 (IntAct/BioGRID) [PMID 28514442, 33961781]; NDFIP1 (IntAct/BioGRID) [PMID 28514442]; PTPRD (IntAct/BioGRID) [PMID 28514442, 33961781]; PTPRF (BioGRID) [PMID 33961781]; SLC20A1 (BioGRID) [PMID 33961781]; SLC39A11 (IntAct/BioGRID) [PMID 28514442, 33961781]; SLC4A7 (IntAct/BioGRID) [PMID 28514442, 33961781].
IZUMO1 interacts with SRC (BioGRID) [PMID 33961781]; TMX1 (BioGRID) [PMID 33961781]; VRK1 (BioGRID) [PMID 28927264]; XXYLT1 (IntAct/BioGRID) [PMID 28514442].
IZUMO1 is in a complex with ZP3 (CORUM) [PMID 26897631].